Penicillium digitatum Pd1: curated Gene Ontology annotations
Source: UniProt-GOA
Evidence codes: EXP inferred from experiment

extracellular region (cellular component, GO:0005576)
- EIX (Ethylene-inducing xylanase): located in, EXP PMID:39718348
